Organism: Xenopus laevis
Source: Alliance of Genome Resources disease annotations
Evidence codes: IEA electronic annotation

Associated genes (2):
- exosc8.L (exosome component 8 L homeolog): implicated via orthology, IEA based on EXOSC8 (Hsa)
- exosc8.S (exosome component 8 S homeolog): implicated via orthology, IEA based on EXOSC8 (Hsa)

Disease: pontocerebellar hypoplasia type 1C
A pontocerebellar hypoplasia type 1 characterized by severe muscle weakness and failure to thrive apparent in the first months of life that has material basis in homozygous or compound heterozygous mutation in the EXOSC8 gene on chromosome 13q13.3.
Identifier: DOID:0112334
Synonyms: EXOSC8-RELATED CONDITION; HYPOMYELINATION WITH SPINAL MUSCULAR ATROPHY AND CEREBELLAR HYPOPLASIA; PCH1C
Parent terms: is a autosomal recessive disease; is a pontocerebellar hypoplasia type 1
